# MiT family translocation renal cell carcinoma

Organism: Homo sapiens
Source: Orphanet rare diseases and associated genes

MiT family translocation renal cell carcinoma (t-RCC) is a rare subtype of renal cell carcinoma with recurrent genetic abnormalities, harboring rearrangements of the TFE3 (Xp11 t-RCC) or TFEB [t(6;11) t-RCC] genes. The t(6;11) t-RCC has distinctive histologic features of biphasic appearance with larger epitheloid and smaller eosinophilic cells. The symptoms are usually non-specific and include hematuria, flank pain, palpable abdominal mass and/or systemic symptoms of anemia, fatigue and fever.

Associated genes (7):
- ASPSCR1 (ASPSCR1 tether for SLC2A4, UBX domain containing): part of a fusion gene, PMID:15992428 PMID:22207547 PMID:20073616
- CLTC (clathrin heavy chain): part of a fusion gene, PMID:12917640 PMID:20073616
- NONO (non-POU domain containing octamer binding): part of a fusion gene, PMID:9393982 PMID:20073616
- PRCC (proline rich mitotic checkpoint control factor): part of a fusion gene, PMID:8872474 PMID:22207547 PMID:20073616
- SFPQ (splicing factor proline and glutamine rich): part of a fusion gene, PMID:9393982 PMID:20073616
- TFE3 (transcription factor binding to IGHM enhancer 3): part of a fusion gene, PMID:23426439 PMID:22207547
- TFEB (transcription factor EB): part of a fusion gene, PMID:12837690 PMID:23426439

Identifier: ORPHA:319308
Parent terms: is a Renal cell carcinoma; is a Pediatric renal cancer
